Idiopathic chronic pancreatitis
Homo sapiens, DisGeNET, all sources

UMLS: C0341471
Class: Disease or Syndrome

Score 0.1 to 0.3 (3):
- CFTR (CF transmembrane conductance regulator)
- PRSS1 (serine protease 1)
- SPINK1 (serine peptidase inhibitor Kazal type 1)

Score below 0.1, mostly text-mined (14):
- CRISPLD2 (cysteine rich secretory protein LCCL domain containing 2)
- CRISP1 (cysteine rich secretory protein 1)
- RERE (arginine-glutamic acid dipeptide repeats)
- CEL (carboxyl ester lipase)
- CPA1 (carboxypeptidase A1)
- HLA-G (major histocompatibility complex, class I, G)
- ATP8B1 (ATPase phospholipid transporting 8B1)
- PON1 (paraoxonase 1)
- TNF (tumor necrosis factor)
- TNFRSF1A (TNF receptor superfamily member 1A)
- MANF (mesencephalic astrocyte derived neurotrophic factor)
- ARFRP1 (ARF related protein 1)
- CTRC (chymotrypsin C)
- AKR1B10 (aldo-keto reductase family 1 member B10)
